Relations of Homo sapiens SPATA31F3 in curated interaction databases, through Pathway Commons

SPATA31F3 interacts with CIT (BioGRID) [PMID 31586073].